Organism: Homo sapiens
Source: Harmonizome dataset NURSA Protein-Protein Interactions
Set type: interacting protein
Association: protein-protein associations by co-occurrence of proteins in complexes recovered using IP-MS
Measurement: protein complex by immuno-precipitation followed by mass spectrometry

Genes (1):
LMNB2

Set: FAT1
FAT atypical cadherin 1. This gene is an ortholog of the Drosophila fat gene, which encodes a tumor suppressor essential for controlling cell proliferation during Drosophila development. The gene product is a member of the cadherin superfamily, a group of integral membrane proteins characterized by the presence of cadherin-type repeats. In addition to containing 34 tandem cadherin-type repeats, the gene product has five epidermal growth factor (EGF)-like repeats and one laminin A-G domain. This gene is expressed at high levels in a number of fetal epithelia. Its product probably functions as an adhesion molecule and/or signaling receptor, and is likely to be important in developmental processes and cell communication. Transcript variants derived from alternative splicing and/or alternative promoter usage exist, but they have not been fully described. [provided by RefSeq, Jul 2008] (NCBI Entrez Gene Database, 2195)
Link: http://www.ncbi.nlm.nih.gov/gene/2195
